Organism: Canis lupus familiaris
Source: Gene Ontology annotations
Aspect: molecular function
Evidence codes: IBA biological aspect of ancestor; IEA electronic annotation

Genes annotated directly (1):
- FPGT: enables, IBA; IEA

GO term: fucose-1-phosphate guanylyltransferase activity
Catalysis of the reaction: beta-L-fucose 1-phosphate + GTP + H+ = diphosphate + GDP-beta-L-fucose.
Identifier: GO:0047341
Synonyms: GTP:fucose-1-phosphate guanylyltransferase activity
Parent terms: is a guanylyltransferase activity
